# clathrin-coated vesicle

Organism: Canis lupus familiaris
Source: Gene Ontology annotations
Aspect: cellular component
Evidence codes: IBA biological aspect of ancestor; IEA electronic annotation

A vesicle with a coat formed of clathrin connected to the membrane via one of the clathrin adaptor complexes.

Genes annotated directly (2):
- SNX18 (sorting nexin 18): colocalizes with, IEA
- SNX9 (sorting nexin 9): colocalizes with, IEA | located in, IEA

Genes annotated directly: is active in, IBA | located in, IEA (9):
A0A8I3RRG9 CLVS1 CLVS2 DENND1A FCHO2 HAX1 HIP1 HIP1R SNAP91

Genes annotated directly: located in, IEA (36):
ABCB4, ASTN2, CLTC, CLTCL1, DENND1B, DENND1C, DNAJC6, DVL1, DVL2, FCHO1, GAK, GAS7, GGA2, GPR107, HEATR5B, LMBRD1, MYO6, OCRL, PHETA1, PHETA2, PICALM, PIK3C2A, QTRT1, RAB35, RNF216,
SCYL2, SGIP1, SH3BP4, SORT1, SYNRG, TNK2, VPS11, VPS33A, VPS33B, VPS41, WIPI1

Further genes annotated to more specific terms (58):
A0A8I3MXM5 A0A8I3NXR6 ADCY8 AFTPH AP1G2 AP1M1 AP1M2 AP1S1 AP1S2 AP2A1 AP2A2 AP2B1 AP2M1 AP3B1 AP3B2 AP4B1 APOLD1 ATP6AP2 ATP6V0A1 ATP6V0B ATP6V0C ATP6V1A ATP6V1B2 ATP6V1C1 ATP6V1D
ATP6V1H ATP7A CLBA1 CLINT1 CLRN1 CLTA CLTB DBNL ENTHD1 EPN1 EPN2 EPN3 FURIN GOPC INPP5F LOC100686869 LOC119868747 MYO1E NECAP1 NECAP2 PHLPP2 RAB12 RAB13 RASSF9 REEP6
SLC18A3 SLC30A3 SPG21 STEAP2 STON1 TBC1D5 TGOLN2 VWF

Identifier: GO:0030136
Parent terms: is a coated vesicle
Child terms with annotated genes: trans-Golgi network transport vesicle (27); clathrin-coated vesicle membrane (47); Weibel-Palade body (2); clathrin-coated endocytic vesicle (13); clathrin-sculpted vesicle (1)
